# Gamma-carboxylation Of Protein Precursors R-HSA-159740

Organism: Homo sapiens
Source: Enrichr library Reactome 2022
Set type: genes taking part in a curated pathway
Resource: https://reactome.org/download-data

Genes (10):
BGLAP, F7, F9, FAM110A, GAS6, GGCX, PROC, PROS1, PROZ, TTF2
